Organism: Homo sapiens
Source: Gene Ontology annotations
Aspect: molecular function
Evidence codes: IEA electronic annotation

Genes annotated directly (1):
- ALDH18A1 (aldehyde dehydrogenase 18 family member A1): enables, IEA

GO term: delta1-pyrroline-5-carboxylate synthetase (NADP+) activity
Catalysis of the reaction: ATP + H+ + L-glutamate + NADPH = ADP + L-glutamate 5-semialdehyde + NADP+ + phosphate.
Identifier: GO:0017084
Synonyms: D1-pyrroline-5-carboxylate synthetase activity
Parent terms: is a oxidoreductase activity, acting on the aldehyde or oxo group of donors, NAD or NADP as acceptor
